respiratory growth: decreased (lactate)
Saccharomyces cerevisiae S288C, Saccharomyces Genome Database phenotype annotations

Parent terms: is a respiratory growth: decreased

Genes whose perturbation gives this phenotype (7):
- ATP14 (F1F0 ATP synthase subunit h): repressible, classical genetics PMID:18252710
- MIC10 (Mic10p): null, classical genetics, nonfermentable carbon source, severe decrease PMID:22009199
- MIC12 (Mic12p): null, classical genetics, nonfermentable carbon source, slight decrease PMID:22009199
- MIC27 (Mic27p): null, classical genetics, nonfermentable carbon source, slight decrease PMID:22009199
- MIC60 (Mic60p): null, classical genetics, nonfermentable carbon source, severe decrease PMID:22009199
- MSS18 (Mss18p): null, classical genetics, strain carrying the mss18 null mutation in combination with an intronless mitochondrial genome grows PMID:2842150
- SYM1 (ethanol metabolism protein): null, classical genetics, nonfermentable carbon source | elevated temperature (37°C) PMID:20042463
